Organism: Canis lupus familiaris
Source: Gene Ontology annotations
Aspect: biological process
Evidence codes: IEA electronic annotation

Genes annotated directly (1):
- OSR1 (odd-skipped related transcription factor 1): involved in, IEA

GO term: mesonephric duct morphogenesis
The process in which the anatomical structures of the mesonephric duct are generated and organized. A mesonephric duct is a tube drains the mesonephros.
Identifier: GO:0072180
Parent terms: is a mesonephric tubule morphogenesis; is a nephric duct morphogenesis; part of mesonephric duct development
